Organism: Mus musculus
Source: Gene Ontology annotations
Aspect: biological process
Evidence codes: ISO sequence orthology; ISS sequence or structural similarity

Genes annotated directly (1):
- Ntmt1 (N-terminal Xaa-Pro-Lys N-methyltransferase 1): involved in, ISS; ISO

GO term: N-terminal peptidyl-serine dimethylation
The dimethylation of the N-terminal serine of proteins to form the derivative N,N-dimethylserine.
Identifier: GO:0035572
Parent terms: is a N-terminal protein amino acid modification
